congenital fibrosis of the extraocular muscles
Homo sapiens, Alliance of Genome Resources disease annotations

An ocular motility disease that is characterized by the inability to move the eyes in certain directions, droopy eyelids and eyes that are fixed in an abnormal position.

Identifier: DOID:0080143
Synonyms: CFEOM; congenital external ophthalmoplegia; congenital fibrosis of extraocular muscles; congenital fibrosis syndrome; congenital ophthalmoplegia; general fibrosis syndrome
Parent terms: is a physical disorder; is a ocular motility disease; is a ophthalmoplegia; is a Fibrosis
Child terms with annotated genes: congenital fibrosis of the extraocular muscles 1 (1); congenital fibrosis of the extraocular muscles 2 (1); congenital fibrosis of the extraocular muscles 3A (1); congenital fibrosis of the extraocular muscles 5 (1)
Evidence codes: IAGP association of genotype and phenotype; IEA electronic annotation

Associated genes (12):
- ACKR3 (atypical chemokine receptor 3): implicated, IAGP
- KIF21A (kinesin family member 21A): implicated via orthology, IEA based on Kif21a (Mmu)
- TUBB (tubulin beta class I): implicated via orthology, IEA based on TUB2 (Sce)
- TUBB1 (tubulin beta 1 class VI): implicated via orthology, IEA based on TUB2 (Sce)
- TUBB2A (tubulin beta 2A class IIa): implicated via orthology, IEA based on TUB2 (Sce)
- TUBB2B (tubulin beta 2B class IIb): implicated via orthology, IEA based on TUB2 (Sce)
- TUBB3 (tubulin beta 3 class III): implicated via orthology, IEA based on TUB2 (Sce), Tubb3 (Mmu)
- TUBB4A (tubulin beta 4A class IVa): implicated via orthology, IEA based on TUB2 (Sce)
- TUBB4B (tubulin beta 4B class IVb): implicated via orthology, IEA based on TUB2 (Sce)
- TUBB6 (tubulin beta 6 class V): implicated via orthology, IEA based on TUB2 (Sce)
- TUBB8 (tubulin beta 8 class VIII): implicated via orthology, IEA based on TUB2 (Sce)
- TUBB8B (tubulin beta 8B): implicated via orthology, IEA based on TUB2 (Sce)

Further genes annotated to more specific terms (2):
- COL25A1 (collagen type XXV alpha 1 chain)
- PHOX2A (paired like homeobox 2A)
